GO term: lymphatic endothelial cell fate commitment
Species: Sus scrofa
Database: Gene Ontology annotations
Description: The commitment of a venous blood vessel endothelial cell to a lymphatic endothelial cell fate and its capacity to differentiate into a lymphatic endothelial cell.
Identifier: GO:0060838
Parent terms: is a endothelial cell fate commitment; part of lymphatic endothelial cell differentiation
Aspect: biological process
Evidence codes: IEA electronic annotation

Genes annotated directly (2):
- NR2F2 (nuclear receptor subfamily 2 group F member 2): involved in, IEA
- PROX1 (prospero homeobox 1): involved in, IEA
